negative regulation of death-inducing signaling complex assembly
Macaca mulatta, Gene Ontology annotations

Any process that stops, prevents or reduces the frequency, rate or extent of death-inducing signaling complex assembly.

Identifier: GO:1903073
Synonyms: down regulation of DD-mediated complex assembly; down regulation of death domain-mediated complex assembly; down regulation of death domain-mediated complex assembly involved in extrinsic apoptotic pathway; down regulation of death-inducing signaling complex assembly; down regulation of death-inducing signaling complex formation; down regulation of death-inducing signalling complex assembly
Parent terms: is a negative regulation of protein-containing complex assembly; is a regulation of death-inducing signaling complex assembly; is a negative regulation of extrinsic apoptotic signaling pathway
Regulates: negatively regulates death-inducing signaling complex assembly
Aspect: biological process
Evidence codes: IEA electronic annotation

Genes annotated directly (1):
- PARK7 (Parkinsonism associated deglycase): involved in, IEA
